Organism: Homo sapiens
Source: MSigDB 2026.2.Hs, GO molecular function

Members (5):
- B3GALNT1 (beta-1,3-N-acetylgalactosaminyltransferase 1 (Globoside blood group))
- B3GALT1 (beta-1,3-galactosyltransferase 1)
- B3GALT2 (beta-1,3-galactosyltransferase 2)
- B3GALT4 (beta-1,3-galactosyltransferase 4)
- B3GALT5 (beta-1,3-galactosyltransferase 5)

Gene list: GOMF_N_ACETYL_BETA_D_GLUCOSAMINIDE_BETA_1_3_GALACTOSYLTRANSFERASE_ACTIVITY
N-acetyl-beta-D-glucosaminide beta-(1,3)-galactosyltransferase activity
Exact source: GO:0008499
